microRNA set: UBR5
Species: Homo sapiens
Database: miEAA, miRTarBase mature

microRNAs (13):
- hsa-miR-1-3p
- hsa-miR-106b-5p
- hsa-miR-17-5p
- hsa-miR-20a-5p
- hsa-miR-20b-5p
- hsa-miR-21-5p
- hsa-miR-22-3p
- hsa-miR-27a-3p
- hsa-miR-27b-3p
- hsa-miR-331-3p
- hsa-miR-484
- hsa-miR-519d-3p
- hsa-miR-93-5p
